Phenotype: abnormal sternum morphology
Species: Mus musculus
Database: Mouse Genome Informatics, Mammalian Phenotype annotations of single-gene genotypes
Description: any structural anomaly of the long flat bone of the chest that articulates with clavicle and first seven rib pairs; from rostral to caudal positions, the sternum consists of three parts: manubrium, body, and xiphoid process
Identifier: MP:0000157
Parent terms: is a abnormal pectoral girdle bone morphology; is a abnormal thoracic cage morphology
Child terms with annotated genes: absent sternum (3); abnormal xiphoid process morphology (52); split sternum (18); short sternum (30); abnormal sternebra morphology (56); sternum hypoplasia (1); abnormal sternocostal joint morphology (64); abnormal sternum manubrium morphology (5); wide sternum (6); abnormal sternum body morphology (1)

Genes whose perturbation gives this phenotype (157):
- Hoxb4: Hoxb4<tm1Nrm>/Hoxb4<tm1Nrm> PMID:11518511
- Csrnp1: Csrnp1<Gt(ROSA)80Sor>/Csrnp1<Gt(ROSA)80Sor> PMID:17143286
- Foxh1 (forkhead box H1): Foxh1<b2b2662Clo>/Foxh1<b2b2662Clo>
- Dync1li1: Dync1li1<em1(IMPC)Tcp>/Dync1li1<+>
- Osbp: Osbp<em1(IMPC)Tcp>/Osbp<+>
- Pgbd5: Pgbd5<em1(IMPC)Tcp>/Pgbd5<em1(IMPC)Tcp>
- Rad54l2: Rad54l2<em1(IMPC)Tcp>/Rad54l2<+>
- Stac3: Stac3<tm1a(KOMP)Wtsi>/Stac3<tm1a(KOMP)Wtsi> PMID:23818578
- Pcdhb13: Pcdhb13<em1(IMPC)Tcp>/Pcdhb13<em1(IMPC)Tcp>
- Pan3: Pan3<em1(IMPC)Tcp>/Pan3<+>; Pan3<em1(IMPC)Tcp>/Pan3<em1(IMPC)Tcp>
- Arih1: Arih1<em1(IMPC)Tcp>/Arih1<+>
- Phf20l1: Phf20l1<em1(IMPC)Tcp>/Phf20l1<em1(IMPC)Tcp>
- Ankrd48: Ankrd48<em1(IMPC)Tcp>/Ankrd48<em1(IMPC)Tcp>
- Aasdh: Aasdh<em1(IMPC)Tcp>/Aasdh<em1(IMPC)Tcp>
- Dgke: Dgke<em1(IMPC)Tcp>/Dgke<em1(IMPC)Tcp>
- Gli3: Gli3<Xt-J>/Gli3<Xt-J> PMID:9006072; Gli3<Xt-3H>/Gli3<+> PMID:5806166; Gli3<Xt>/Gli3<Xt> PMID:6049666; 1 more
- Jarid2: Jarid2<Gt(ROSA)1Gel>/Jarid2<Gt(ROSA)1Gel> PMID:10807864
- Ccn2: Ccn2<tm1Mga>/Ccn2<tm1Mga> PMID:19131512
- Fbrsl1: Fbrsl1<em1(IMPC)Tcp>/Fbrsl1<em1(IMPC)Tcp>
- Fhip1b: Fhip1b<em1(IMPC)Tcp>/Fhip1b<em1(IMPC)Tcp>
- Myh8: Myh8<em1(IMPC)Tcp>/Myh8<+>
- Hoxb: Hoxb<tm1Brd>/Hoxb<tm1Brd> PMID:10885747
- Ypel2: Ypel2<em1(IMPC)Tcp>/Ypel2<em1(IMPC)Tcp>
- Auh (AU RNA binding protein/enoyl-coenzyme A hydratase): Auh<em1(IMPC)Tcp>/Auh<em1(IMPC)Tcp>
- Crebbp: Crebbp<tm1Sis>/Crebbp<+> PMID:9294190
- Amn (amnionless): Amn<b2b2259Clo>/Amn<b2b2259Clo>
- Tgfbr3: Tgfbr3<tm1Stv>/Tgfbr3<tm1Stv> PMID:12773577
- Serpine1: Serpine1<em1(IMPC)Tcp>/Serpine1<em1(IMPC)Tcp>
- Rnase6: Rnase6<em1(IMPC)Tcp>/Rnase6<em1(IMPC)Tcp>
- Trim16 (tripartite motif-containing 16): Trim16<em1(IMPC)Tcp>/Trim16<em1(IMPC)Tcp>
- Adamtsl3: Adamtsl3<em1(IMPC)Tcp>/Adamtsl3<em1(IMPC)Tcp>
- Naa25: Naa25<em1(IMPC)Tcp>/Naa25<+>
- Fras1: Fras1<bfb>/Fras1<bfb> PMID:24143185
- Dnaaf4 (dynein axonemal assembly factor 4): Dnaaf4<b2b811.1Clo>/Dnaaf4<b2b811.1Clo>; b2b811Clo/b2b811Clo
- Dip2c: Dip2c<em1(IMPC)Tcp>/Dip2c<em1(IMPC)Tcp>
- Pax1: Pax1<tm1Neu>/Pax1<tm1Neu> PMID:9671740; Pax1<tm1Neu>/Pax1<+> PMID:9671740
- Fer: Fer<em1(IMPC)Tcp>/Fer<em1(IMPC)Tcp>
- Ifit3: Ifit3<em1(IMPC)Tcp>/Ifit3<em1(IMPC)Tcp>
- Klhl12: Klhl12<em1(IMPC)Tcp>/Klhl12<em1(IMPC)Tcp>
- Uncx: Uncx<tm1Akis>/Uncx<tm1Akis> PMID:10804169
- Ubl7: Ubl7<em1(IMPC)Tcp>/Ubl7<em1(IMPC)Tcp>
- Hoxb8: Hoxb8<tm1.1Jdes>/Hoxb8<tm1.1Jdes> PMID:11311170
- Flna: Flna<Dilp2>/Y PMID:16825286; Flna<Dilp2>/Flna<+> PMID:16825286
- Alad (aminolevulinate, delta-, dehydratase): Alad<em1(IMPC)Tcp>/Alad<+>
- Phka1: Phka1<em1(IMPC)Tcp>/Y
- Tubgcp2: Tubgcp2<em1(IMPC)Tcp>/Tubgcp2<+>
- Glce: Glce<tm1Jpli>/Glce<tm1Jpli> PMID:12788935
- Zeb1: Zeb1<tm2Yhi>/Zeb1<tm2Yhi> PMID:9389660
- Mtf2: Mtf2<Gt(XD143)Byg>/Mtf2<Gt(XD143)Byg> PMID:17266133; Mtf2<Gt(U3Betageo)1Ruiz>/Mtf2<Gt(U3Betageo)1Ruiz> PMID:21059868; Mtf2<tm1.1Hko>/Mtf2<tm1.1Hko> PMID:21059868
- Map3k4: Map3k4<tm1Glj>/Map3k4<+> PMID:16199873
- Bmp7: Bmp7<tm1.2Dgra>/Bmp7<tm1.2Dgra> PMID:19247966
- Cep55: Cep55<em1(IMPC)Tcp>/Cep55<+>
- Tgfb2: Tgfb2<tm1Doe>/Tgfb2<tm1Doe> PMID:9217007
- Nxn: Nxn<tm1Hmik>/Nxn<tm1Hmik> PMID:20970343
- Adnp2: Adnp2<em3(IMPC)Tcp>/Adnp2<+>
- Phc1 (polyhomeotic 1): Phc1<tm1Os>/Phc1<tm1Os> PMID:9367423
- Myh10: Myh10<tm3.1Rsad>/Myh10<tm3.1Rsad> PMID:24825879
- Sgpl1: Sgpl1<Gt(ROSA)78Sor>/Sgpl1<Gt(ROSA)78Sor> PMID:17143286
- Gls2: Gls2<em1(IMPC)Tcp>/Gls2<em1(IMPC)Tcp>
- Pah: Pah<em1(IMPC)Tcp>/Pah<em1(IMPC)Tcp>; Pah<em1(IMPC)Tcp>/Pah<+>
- Pgbd1: Pgbd1<em1(IMPC)Tcp>/Pgbd1<em1(IMPC)Tcp>
- Mink1: Mink1<em1(IMPC)Tcp>/Mink1<em1(IMPC)Tcp>
- Hoxb2 (homeobox B2): Hoxb2<tm1Mrc>/Hoxb2<tm1Mrc> PMID:9012503
- Gpcpd1: Gpcpd1<em1(IMPC)Tcp>/Gpcpd1<+>
- Dennd5b: Dennd5b<em1(IMPC)Tcp>/Dennd5b<em1(IMPC)Tcp>
- Zfp950: Zfp950<Gt(ROSA)76Sor>/Zfp950<Gt(ROSA)76Sor> PMID:17143286
- Upf3b: Upf3b<em1(IMPC)Tcp>/Y
- Ppat (phosphoribosyl pyrophosphate amidotransferase): Ppat<em1(IMPC)Tcp>/Ppat<+>
- Lasp1: Lasp1<Tg(Col1a1-lacZ)1Ngma>/Lasp1<Tg(Col1a1-lacZ)1Ngma> PMID:19378260
- Fgf9: Fgf9<Eks>/Fgf9<Eks> PMID:12140681
- Gars1 (glycyl-tRNA synthetase 1): Gars1<em1(IMPC)Tcp>/Gars1<+>
- Rnf135: Rnf135<em1(IMPC)Tcp>/Rnf135<em1(IMPC)Tcp>
- b2b2187Clo: b2b2187Clo/b2b2187Clo
- Cacna1s: Cacna1s<mdg>/Cacna1s<mdg> PMID:14300095
- Pdgfra: Pdgfra<tm2Sor>/Pdgfra<tm2Sor> PMID:9226440; Pdgfra<tm1Sor>/Pdgfra<tm1Sor> PMID:9226440; Pdgfra<tm5Sor>/Pdgfra<tm5Sor> PMID:11782318; 1 more
- Mrap: Mrap<em1(IMPC)Tcp>/Mrap<+>
- Sspo: Sspo<em8(IMPC)Tcp>/Sspo<em8(IMPC)Tcp>
- Ltbp4: Ltbp4<em1(IMPC)Tcp>/Ltbp4<em1(IMPC)Tcp>
- Lage3: Lage3<em1(IMPC)Tcp>/Y
- Schip1: Schip1<Gt(ROSA)77Sor>/Schip1<Gt(ROSA)77Sor> PMID:17143286
- Osbpl8: Osbpl8<em1(IMPC)Tcp>/Osbpl8<em1(IMPC)Tcp>
- Sacs: Sacs<em1(IMPC)Tcp>/Sacs<em1(IMPC)Tcp>
- Rnf113a1: Rnf113a1<em1(IMPC)Tcp>/Rnf113a1<em1(IMPC)Tcp>
- Cplane1: Cplane1<b2b012Clo>/Cplane1<b2b012Clo>
- Fgfr2: Fgfr2<m1Sgg>/Fgfr2<m1Sgg> PMID:20503384; Fgfr2<m1Sgg>/Fgfr2<+> PMID:20503384; Fgfr2<tm3Ewj>/Fgfr2<+> PMID:22585574
- Ptch1: Ptch1<dl>/Ptch1<dl> PMID:23897749; Ptch1<dl>/Ptch1<tm1Mps> PMID:23897749
- Igf2: Igf2<tm1Rob>/Igf2<+> PMID:9389646
- Mtmr11: Mtmr11<em1(IMPC)Tcp>/Mtmr11<em1(IMPC)Tcp>
- Alkbh1: Alkbh1<tm1Klng>/Alkbh1<tm1Klng> PMID:21072209
- Vangl2: Vangl2<Lp>/Vangl2<Lp> PMID:9545534; Vangl2<Lp>/Vangl2<Lp> PMID:13435227
- Tenm4: Tenm4<em1(IMPC)Tcp>/Tenm4<em1(IMPC)Tcp>
- Sox6 (SRY (sex determining region Y)-box 6): Sox6<tm2.2Vlf>/Sox6<tm2.2Vlf> PMID:16652367
- Slc30a2: Slc30a2<em1(IMPC)Tcp>/Slc30a2<+>
- smc: smc/smc
- Tulp4: Tulp4<tm1a(KOMP)Wtsi>/Tulp4<+> PMID:38115643
- Arhgap10: Arhgap10<em1(IMPC)Tcp>/Arhgap10<em1(IMPC)Tcp>
- Hoxc9: Hoxc9<tm1Hsu>/Hoxc9<tm1Hsu> PMID:7547473
- Nelfa: Nelfa<em1(IMPC)Tcp>/Nelfa<+>
- Nt5c3: Nt5c3<em1(IMPC)Tcp>/Nt5c3<em1(IMPC)Tcp>
- Myog: Myog<tm1Whk>/Myog<tm2Whk> PMID:10075840
- Lamp3: Lamp3<em1(IMPC)Tcp>/Lamp3<em1(IMPC)Tcp>
- Arid5b: Arid5b<Gt(ROSA)75Sor>/Arid5b<Gt(ROSA)75Sor> PMID:17143286
- Smchd1: Smchd1<em1(IMPC)Tcp>/Smchd1<+>
- Nexmif: Nexmif<em1(IMPC)Tcp>/Y; Nexmif<em1(IMPC)Tcp>/Nexmif<+>
- Mfsd1: Mfsd1<em1(IMPC)Tcp>/Mfsd1<em1(IMPC)Tcp>
- Hps6: Hps6<em1(IMPC)Tcp>/Hps6<em1(IMPC)Tcp>
- Pcdha2: Pcdha2<em1(IMPC)Tcp>/Pcdha2<em1(IMPC)Tcp>
- sc: sc/sc
- Sox9: Sox9<tm1Crm>/Sox9<+> PMID:11371614
- pn: pn/pn
- Hagh: Hagh<em1(IMPC)Tcp>/Hagh<em1(IMPC)Tcp>
- Ash1l: Ash1l<Gt(AL0395)Wtsi>/Ash1l<Gt(AL0395)Wtsi> PMID:26333994
- Sema3a: Sema3a<tm1Mcf>/Sema3a<tm1Mcf> PMID:8849723
- Smad3: Smad3<tm1Xfw>/Smad3<tm1Xfw> PMID:10082515
- Ptp4a1 (protein tyrosine phosphatase 4a1): Ptp4a1<em2(IMPC)Tcp>/Ptp4a1<em2(IMPC)Tcp>
- Hspg2: Hspg2<tm1Rdgr>/Hspg2<tm1Rdgr> PMID:17213231
- Psen1: Psen1<tm1Shn>/Psen1<tm1Shn> PMID:9160754
- Cbfb: Cbfb<tm2.1Spe>/Cbfb<tm2.1Spe> PMID:16940420; Cbfb<tm1Spe>/Cbfb<tm2.1Spe> PMID:16940420
- Kif7: Kif7<tm1.2Hui>/Kif7<tm1.2Hui> PMID:19549984
- Phc2: Phc2<tm1Hko>/Phc2<tm1Hko> PMID:16024804
- Slc35a3: Slc35a3<em1Tfric>/Slc35a3<em1Tfric> PMID:37053259
- Hmbox1: Hmbox1<em1(IMPC)Tcp>/Hmbox1<em1(IMPC)Tcp>
- Zfand5: Zfand5<Gt(ROSA)72Sor>/Zfand5<Gt(ROSA)72Sor> PMID:17143286
- Tab1: Tab1<tm1Geny>/Tab1<tm1Geny> PMID:12464436
- Fuz: Fuz<Gt(OSTGST001398)Lex>/Fuz<Gt(OSTGST001398)Lex> PMID:19767740
- Brca2: Brca2<tm1Cbl>/Brca2<tm1Cbl> PMID:9398843
- Hoxc8: Hoxc8<tm1Phb>/Hoxc8<tm1Phb> PMID:1348969
- Flnb: Flnb<Gt(RRF239)Byg>/Flnb<Gt(RRF239)Byg> PMID:17635842; Flnb<skm2>/Flnb<skm2> PMID:23979929
- Ssbp3 (single-stranded DNA binding protein 3): Ssbp3<Tg(SOD1)1Hssk>/Ssbp3<Tg(SOD1)1Hssk> PMID:15857913
- Tmem8b: Tmem8b<em1(IMPC)Tcp>/Tmem8b<+>
- Sox5: Sox5<tm1Vlf>/Sox5<tm1Vlf> PMID:11702786
- Myo6: Myo6<em1(IMPC)Tcp>/Myo6<em1(IMPC)Tcp>
- Kdm3b: Kdm3b<em1(IMPC)Tcp>/Kdm3b<+>
- Dmrt2: Dmrt2<tm1Rjo>/Dmrt2<tm1Rjo> PMID:16387292
- Aass: Aass<em1(IMPC)Tcp>/Aass<em1(IMPC)Tcp>
- Gsdmc: Gsdmc<em1(IMPC)Tcp>/Gsdmc<em1(IMPC)Tcp>
- Mgrn1: Mgrn1<em1(IMPC)Tcp>/Mgrn1<em1(IMPC)Tcp>
- Tiparp: Tiparp<Gt(ROSA)79Sor>/Tiparp<Gt(ROSA)79Sor> PMID:17143286
- Snd1: Snd1<em1(IMPC)Tcp>/Snd1<em1(IMPC)Tcp>; Snd1<em1(IMPC)Tcp>/Snd1<+>
- Spns3: Spns3<em1(IMPC)Tcp>/Spns3<em1(IMPC)Tcp>
- Amer1: Amer1<tm1.2Nbar>/Y PMID:21571217
- Mks1: Mks1<hlb614>/Mks1<hlb614> PMID:21045211
- Plek2: Plek2<em1(IMPC)Tcp>/Plek2<em1(IMPC)Tcp>
- Slc36a1: Slc36a1<em1(IMPC)Tcp>/Slc36a1<+>
- Pkdcc: Pkdcc<tm1Hssk>/Pkdcc<tm1Hssk> PMID:19097194
- Atp2c2: Atp2c2<em1(IMPC)Tcp>/Atp2c2<em1(IMPC)Tcp>
- A2ml1 (alpha-2-macroglobulin like 1): A2ml1<em1(IMPC)Tcp>/A2ml1<+>
- Mllt3: Mllt3<tm1.1Thr>/Mllt3<tm1.1Thr> PMID:12242306
- Vps33a (VPS33A CORVET/HOPS core subunit): Vps33a<em2(IMPC)Tcp>/Vps33a<+>
- Tagln2: Tagln2<em1(IMPC)Tcp>/Tagln2<em1(IMPC)Tcp>
- Kmt2a: Kmt2a<tm1Sjk>/Kmt2a<+> PMID:7477409
- Pds5a: Pds5a<Gt(RRM243)Byg>/Pds5a<Gt(RRM243)Byg> PMID:19412548
- Dh: Dh/Dh PMID:8689588; Dh/Dh<+> PMID:8689588
- Foxc1: Foxc1<ch>/Foxc1<ch>; Foxc1<ch>/Foxc1<+> PMID:5500588
- Jade2: Jade2<em1(IMPC)Tcp>/Jade2<em1(IMPC)Tcp>
- Hsd17b4: Hsd17b4<em1(IMPC)Tcp>/Hsd17b4<em1(IMPC)Tcp>
- Pgap1: Pgap1<oto>/Pgap1<oto> PMID:10529425; Pgap1<oto>/Pgap1<+> PMID:10529425

Further genes annotated to more specific terms (107):
Adamts2, Adamts6, Arl6, Bmp4, Bmp5, Bmp6, Bmpr1b, Bmpr2, Bpnt2, Cbx2, Ccd, Ccp110, Cdkn1c, Chuk, Col27a1, Cpap, Dchs1, Deaf1, Derl2, Dll3, Dppa4, Dvl2, Dvl3, Dyrk2, Efemp1,
Efnb1, En1, Eya1, Fat4, Fgfr1, Fgfr3, Fgfrl1, Fst, Fstl1, Gdf11, Gli2, Gnai3, Gpc3, Grhl2, Gsc, Gsk3b, Hoxa10, Hoxa4, Hoxa5, Hoxb7, Hoxb9, Hoxc4, Hoxd3, Hoxd8, hpmd,
Ift25, Ift27, Igf2r, Impa1, Inpp5e, Intu, Irf6, Kat2a, kkt, Lfng, Lmna, Lmo4, Lncpint, Mdfi, Megf8, Mosmo, Myf5, Myf6, Nabp2, Pcgf2, Pcgf6, Pcnt, Pcsk5, Pds5b, Prickle1,
Psip1, Pthlh, Rgsc12, Rpl38, Rps7, Runx2, Scmh1, Sh3pxd2a, Sh3pxd2b, sho, Sik3, Six1, Slc29a1, Smarcad1, Sox11, Sp3, Sulf1, Sulf2, Tapt1, Tasp1, Tbx1, Tcf15, Tfap2a, Tmem107, Tmem216,
Traf4, Trps1, Tshz1, ur, Wbp11, Wdr19, Zbtb16
